Organism: Homo sapiens
Source: GeneSigDB
Tissue: Leukemia
Study organism: Human
Platform: affy_HG-U95Av2
Source paper: PMID 17989719, SuppTableS31

Genes (18):
B2M HMGN2 RACK1 RPL10 RPL28 RPL8 RPLP1 RPS11 RPS16 RPS17 RPS18 RPS19 RPS23 RPS27 RPS4X SNORA64 SNORD35A SNORD54

Signature: Leukemia_Montesinos-Rongen08_19genes
SuppTable S3 List of genes derived from unsupervised analysis of PCNSL and systemic DLBCL  limited to 4551 genes which are expressed in normal B cell subsets and which are also differentially expressed compared to CNS tissue.
